Organism: Macaca mulatta
Source: Gene Ontology annotations
Aspect: molecular function
Evidence codes: IBA biological aspect of ancestor; IEA electronic annotation

Genes annotated directly (3):
- EXO1: enables, IEA
- EXO5: enables, IBA; IEA
- MGME1: enables, IBA; IEA

GO term: single-stranded DNA 5'-3' DNA exonuclease activity
Catalysis of the sequential cleavage of nucleotides (such as mononucleotides or dinucleotides) from a free 5' terminus of a single-stranded DNA molecule.
Identifier: GO:0045145
Parent terms: is a single-stranded DNA exodeoxyribonuclease activity; is a 5'-3' DNA exonuclease activity
